# PRKCD

Organism: Homo sapiens
Source: miEAA, miRTarBase mature

microRNAs (32):
hsa-miR-129-5p, hsa-miR-1277-5p, hsa-miR-16-5p, hsa-miR-181b-5p, hsa-miR-5692c, hsa-miR-190a-3p, hsa-miR-484, hsa-miR-486-3p, hsa-miR-181c-5p, hsa-miR-26a-1-3p, hsa-miR-181a-5p, hsa-miR-369-3p, hsa-miR-374b-5p, hsa-miR-6772-3p, hsa-miR-15a-5p, hsa-miR-181d-5p, hsa-miR-6856-3p, hsa-miR-26b-5p, hsa-miR-410-3p, hsa-miR-5692b, hsa-miR-5011-5p, hsa-miR-4796-5p, hsa-miR-4448, hsa-miR-374a-5p, hsa-miR-26a-5p,
hsa-miR-195-5p, hsa-miR-4268, hsa-miR-1305, hsa-miR-615-3p, hsa-miR-654-3p, hsa-miR-15b-5p, hsa-miR-3924
